Gene set: H3K9me3_Treg Primary Cells
Species: Homo sapiens
Database: Harmonizome dataset Roadmap Epigenomics Histone Modification Site Profiles
Set type: histone modification site profile
Association: gene-histone modification site profile associations by modification of histone near gene in cell or tissue
Measurement: histone DNA-binding by ChIP-seq

Genes (43):
ACOT12, ARHGAP39, BIRC8, C10orf53, C14orf39, CAPZA3, CCDC178, CDC27, CDH10, CPNE4, D21S2088E, GVINP1, HGF, INTU, KRTAP7-1, LCA5, LHX8, LOC145845, LOC285593, NOS3, OR10H3, OR10H4, OR1F1, OR4A5, OR5L1,
OR9G4, PCDHB4, PCDHGB8P, PDIA3P1, PLCZ1, RANBP17, ROCK1P1, SNORA70G, SNX16, STXBP5L, SULT1C3, SUMO1P3, SYT14, TJP1, VENTXP7, ZNF329, ZSCAN12P1, ZSCAN23
